FAM160A2
Homo sapiens, miEAA, miRTarBase mature

microRNAs (6):
hsa-miR-181a-5p hsa-miR-181b-5p hsa-miR-181c-5p hsa-miR-181d-5p hsa-miR-335-5p hsa-miR-760
